Gene set: cml
Species: Homo sapiens
Database: Harmonizome dataset GeneRIF Biological Term Annotations
Description: Clonal hematopoetic disorder caused by an acquired genetic defect in PLURIPOTENT STEM CELLS. It starts in MYELOID CELLS of the bone marrow, invades the blood and then other organs. The condition progresses from a stable, more indolent, chronic phase (LEUKEMIA, MYELOID, CHRONIC PHASE) lasting up to 7 years, to an advanced phase composed of an accelerated phase (LEUKEMIA, MYELOID, ACCELERATED PHASE) and BLAST CRISIS. (Experimental Factor Ontology, EFO_0000339)
Set type: biological term
Association: gene-biological term associations from literature-supported statements describing functions of genes
Measurement: association by literature curation

Genes (193):
ABCB1, ABL1, ACE, ADAR, AGPAT2, AGT, AHI1, AIFM1, AKT1, AKT2, AKT3, AR, AURKA, BAG3, BATF2, BAX, BCL2L1, BCL2L11, BCR, BIRC5, BMI1, CAMK2G, CBL, CCL19, CCN3,
CCR7, CD247, CD34, CD38, CD46, CD55, CD59, CDC42, CDH13, CDK7, CDK9, CDKN1B, CEBPA, CEBPZ, CSF3R, CTNNB1, CXCL12, CXCL8, CXCR4, CYP1A1, CYP3A5, DDX43, DNMT3A, DUSP12, EIF4E,
ERCC1, EZH2, F2R, FBXO5, FGFR3, FIP1L1, FLT3, FOXM1, FOXO3, GAB2, GATA2, GFI1, GPX1, GSTA1, GSTM1, GSTT1, HCK, HDC, HES1, HLA-A, HLA-B, HLA-DPB1, HLA-DQA1, HLA-DQB1, HLA-DRB1,
HMMR, HNRNPK, HOXA11, HOXA4, HSP90AA1, ID4, IFITM1, IFNG, IL10, IL1RAP, IL1RN, IL33, IL6, IRF8, JAK2, JUNB, KIR2DL1, KIR2DL2, KIR2DS1, KIR2DS2, KIT, KITLG, KRAS, LCN2, LGALS3,
LIG3, LMO2, LTC4S, LYN, MAFF, MAFG, MAPK1, MAPK14, MAPK3, MAPK8, MCL1, MCPH1, MECOM, MIR155, MIR199B, MIR21, MIR219A2, MIR22, MIR31, MIR564, MIR633, MMP9, MTHFR, MYB, MYC,
NFKB1, NME2, NOS2, NOTCH1, OAZ1, ODF4, PDGFRA, PEBP1, PHF6, PHLPP1, PHLPP2, PLK1, PPP2R2B, PRAME, PRDM2, PRKAA1, PTEN, PTP4A3, PTPA, PTPN1, PTPN2, PTPN6, RAB38, RAC2, RALA,
RASEF, RASSF1, RBM15, RELA, REN, RUNX1, SALL4, SERPINA1, SESN3, SET, SF3B1, SHH, SIRT1, SKP2, SLC22A1, SLC6A2, SLCO1B3, SOCS3, SPAG9, SPHK1, SPI1, SPP1, SQSTM1, ST2, STAT5A,
STAT5B, SYK, TBCE, TEX101, TGFB1, THAP11, TIE1, TKTL1, TNF, TP53, UGCG, WNT1, WRN, WT1, XIAP, XPC, XRCC1, XRCC5
